Organism: Homo sapiens
Source: Enrichr library Rummagene transcription factors
Set type: gene sets mined from supplementary tables of open-access papers
Resource: https://rummagene.com/

Genes (152):
WDR24, CORO6, EEF1D, NGRN, PPARA, IFITM2, GDF6, ACAP3, DVL1, WNT11, RPN1, DVL1P1, PRR14, PDGFB, ADSS1, SMAD7, SPRED1, PTTG1IP, TGFB1, GSDMD, INS, PTH2, KDM4B, GSE1, MYO18A,
SLC25A10, OGFRL1, DISP2, WNT7B, DLK1, UBTF, PYCR3, ZFX, SNCG, NR3C1, CALM1, GATA2, MAPK11, SLC34A3, SEPTIN5, CDC34, LMX1B, GNAI2, TMEM119, BAIAP2, ALYREF, BBC3, LTBP4, MAPK1, NFATC4,
CXCR5, SACK1H, NRARP, KCNH3, FOXK2, UBE2E3, SRGAP1, SEZ6, CYP2E1, SIX5, GIT1, TAS1R2, RILPL1, HIC1, KMT5A, AJAP1, LHX6, MTA1, HSP90AB1, ISYNA1, SSBP4, RCOR3, RABAC1, ICAM5, DNMT3A,
EPOR, SIVA1, SSU72, COL27A1, CTCF, JUND, SPTBN4, U2SURP, CABP2, PPARGC1B, DOT1L, GCLC, TRABD, TEKT2, HSP90AB3P, BRF1, SCRN2, TBXA2R, KLF16, CRIP2, SEMA3B, ABTB1, STAT6, GAMT, TOMM40,
DAB2IP, ATP8B3, PLCB2, ACOT11, ALDH4A1, RNF207, COXFA4L2, CELF5, PTGS1, ACTG1, PLEC, CSF3, MCM7, EVX2, ZNF341, NKX2-2, CIC, GZMM, PPP1R14B, NOTUM, AMH, HIVEP1, RCC2, FBXL8, MXRA8,
ZNHIT3, TBX6, CRIP1, TAB1, IFITM3, GAD1, PPP6R2, ZNF362, PAFAH1B1, HEXD, CCDC88B, GALR2, BEND3, FES, ADAMTSL5, FBXO46, SERPINF2, TBCD, MRPL23, KLHL11, PRR7, EVA1B, HR, CBX7, MAN1B1,
MDGA1, IL17D

Gene list: PMC2665242-gkp077 nar-02582-s-2008-File009.xls-Supple Table3 CTCF-Unnamed 3 CTCF
Study: PMC2665242
